SUDDEN CARDIAC ARREST
Homo sapiens, Enrichr library GWAS Catalog 2025

Set type: genes mapped to variants associated with a trait
Resource: https://www.ebi.ac.uk/gwas

Genes (29):
KCTD1, NGEF, PLCE1, DEGS2, PEX2, ATF1, ESR1, CLXN, ACYP2, PLEKHG7, RSPH6A, SIN3A, PARP4, RAP1GAP2, CLSTN2, MCTP2, BAZ2B, CHRNB4, OCM2, DCN, ZFPM2, AP1G2, ZNF385B, TMEFF2, GRIA1,
CHL1, E2F6, FMO1, CDH4
